Gene list: PMC10379376__F5
Species: Homo sapiens
Database: Harmonizome dataset PFOCR Pathway Figure Associations 2024
Description: Pluripotency-Associated microRNAs in Early Vertebrate Embryos and Stem Cells (Pathway Figure Optical Character Recognition, )
Study: PMC10379376
Link: https://pfocr.wikipathways.org/figures/PMC10379376__F5.html
Set type: pathway
Association: protein-pathway associations extracted from figures in published literature
Measurement: association by literature curation

Genes (10):
SOX2, LATS2, EZH2, AKT1, DNMT3B, TCF3, WEE1, ASH1L, NANOG, SUZ12
